GO term: heme binding
Species: Candida albicans SC5314
Database: Gene Ontology annotations
Description: Binding to a heme, a compound composed of iron complexed in a porphyrin (tetrapyrrole) ring.
Identifier: GO:0020037
Synonyms: haem binding
Parent terms: is a tetrapyrrole binding
Aspect: molecular function
Evidence codes: IBA biological aspect of ancestor; IDA direct assay; IEA electronic annotation; IGI genetic interaction; IMP mutant phenotype; ISS sequence or structural similarity

Genes annotated directly (9):
- CAALFM_C102030CA (uncharacterized protein): enables, IEA; IBA
- CSA2 (Csa2p): enables, IDA PMID:27617569
- CYB5 (Cyb5p): enables, IEA; IBA
- PGA10 (Pga10p): enables, IDA PMID:15306022; IGI PMID:15306022; IBA
- ALK8 (Alk8p): enables, IEA; ISS PMID:11536334
- CAT1 (catalase A): enables, IEA; IBA
- RBT5 (Rbt5p): enables, IDA PMID:27617569; IDA PMID:15306022; IMP PMID:15306022; IBA
- PGA7 (Pga7p): enables, IDA PMID:27617569; IDA PMID:25275454; IBA
- CSA1 (Csa1p): enables, IGI PMID:15306022; IBA

Genes annotated directly: enables, IEA (28):
- ALK2 (Alk2p)
- ALK6 (Alk6p)
- CAALFM_C202230CA (uncharacterized protein)
- CAALFM_C404360WA (uncharacterized protein)
- CAALFM_C407040WA (uncharacterized protein)
- CAALFM_C500800CA (dioxygenase)
- CAALFM_C500810CA (uncharacterized protein)
- CAALFM_C603600CA (uncharacterized protein)
- CAALFM_CR00220WA (uncharacterized protein)
- CCP1 (cytochrome-c peroxidase)
- CM_00220W
- CM_00230W
- CM_00240W
- CM_00250W
- COX1
- CYB2 (Cyb2p)
- CYC1 (cytochrome c isoform 1)
- CYT1 (ubiquinol--cytochrome-c reductase catalytic subunit)
- DIT2 (putative cytochrome)
- ECM17 (sulfite reductase (NADPH) subunit beta)
- ERG11 (sterol 14-demethylase)
- ERG5 (C-22 sterol desaturase)
- OLE1 (stearoyl-CoA 9-desaturase)
- OSM2 (fumarate reductase)
- SCS7 (fatty acid alpha-hydroxylase)
- YHB1 (Yhb1p)
- YHB4 (Yhb4p)
- YHB5 (Yhb5p)

Genes annotated directly: enables, IBA (4):
- CAALFM_C209570CA (uncharacterized protein)
- HMX1 (Hmx1p)
- SDH4 (Sdh4p)
- CAALFM_C103940WA (succinate dehydrogenase membrane anchor subunit)
